Organism: Homo sapiens
Source: ChEA3, Enrichr query co-occurrence library
Content: the 300 genes that most often appear with the factor in gene lists submitted for enrichment analysis

Co-occurring genes (289):
CACNA1A, SLC6A2, FOXD3, FOXD2, OSER1, PAX7, DMRTA2, SOX1, FOXE1, HHAT, FOXG1, HOXD9, GFI1, PAX6, BARHL2, PITX1, SIX3, FEZF2, FOXC2, POU3F1, TAL1, MSX1, FOXB1, PAX3, POU3F3,
SOX17, PRDM16, NR2F2, TINAGL1, ALX4, NR5A2, HOOK1, EN2, EVX1, TBX1, FZD10, POU4F3, FOXA2, LHFPL3, MSX2, SOX21, SIX2, GRIK3, COL2A1, LMX1A, GBX2, WT1, HOXD11, CHD6, DLX3,
NEUROG2, LHX8, FOXF2, ADRB1, EMX1, IRX3, FOXC1, HOXD12, LOXL2, ALX3, TBX5, LMX1B, PRKRA, PAX9, NR5A1, MECOM, TBX15, PRDM13, DLEC1, SOX14, NEUROG3, FOXQ1, LHX5, EN1, PITX2,
RYR2, PTP4A3, PTF1A, LHX2, HES2, TLX2, POU4F2, VAX1, MRTFA, IGSF21, UNCX, FOXA1, GATA4, TLX1, DMBX1, CASZ1, DLX6, DLX5, SIX6, LBX1, TBR1, MAFB, TBX3, TLX3, BARX1,
NEUROG1, DBX1, AJAP1, ONECUT1, NR2E1, PRPH, SIM2, SORCS3, BARHL1, ASCL2, OLIG3, PAX1, ADRA2C, GSX1, FOXL1, GATA6, WNT6, INSM1, EBF3, OTX1, HAND1, KLRG1, ATF3, LHX6, LPAR1,
ID3, BHLHE40, SOX11, IRX4, SOX18, POU3F2, MNX1, SALL1, IRX1, HOXC4, ADRA2A, NHLH2, ESPN, EPHA10, FGFR1, ASCL1, EGR3, NCOA3, MLF2, ALX1, HOXC13, EMX2, FOXF1, HLX, LHX3,
WNT3A, ZIC2, SP9, CXCL10, TACSTD2, SP8, GSC2, CYP26A1, HOXD1, HTR6, PXDN, PROX1, HOXD13, HES5, CDK5R2, GATA3, DLX2, WNT4, IGF2, IRX5, BDNF, FOXL2, FOXD1, FGF8, LHX9,
GAD2, PDHX, ZIC1, HIC1, DIO3, OTP, GDNF, IHH, NR4A2, GHSR, CBLN1, POU4F1, ESRRG, GLIS1, CITED4, HCRTR1, RUNX3, FAM43B, KCNA1, DMRT3, TP73, HOXD10, KCNC4, LEF1, RNF220,
KCNQ4, LGALS12, TBX2, ID4, PAX2, PTPRN2, PRMT8, HMX2, ANK1, SIM1, GSC, DLK1, TFAP2C, TWIST2, HMX1, HOOK2, HS3ST2, ZBTB16, NEUROD2, SIX1, SLC18A3, TFAP2E, CACNA1B, PRRX1, JUN,
CAMK2N1, LHX1, ISL1, EBF4, SOX2, MOCOS, PHOX2B, FZD9, FOXI2, ASIC2, HOXC12, SMIM29, KCNK12, ONECUT2, SALL3, VSIG2, KCNC1, OTX2, EFNA2, FA2H, ATOH1, TRPM2, HNF1B, EBF2, LHX4,
PDGFRA, HMX3, TBX4, HOXB8, TBXT, TFAP2A, PLPPR3, TNFRSF25, NPTX2, EGR4, TBX18, AURKB, NTN1, HOXB6, NPAS3, BCL11B, CELSR1, TFAP2B, FEV, NPPC, BHLHE22, DAB1, MELTF, GATA2, TSHZ3,
CDH13, HAND2, BARX2, RASGRF1, CA4, NRXN3, GDF7, NRN1, WNT1, DHX15, P2RX2, NXPH1, HOXA13, KCNH4

Transcription factor: FOXE3 (forkhead box E3)
